GO term: substrate-dependent cell migration, cell extension
Species: Drosophila melanogaster
Database: Gene Ontology annotations
Description: The formation of a cell surface protrusion, such as a lamellipodium or filopodium, at the leading edge of a migrating cell.
Identifier: GO:0006930
Synonyms: substrate-bound cell migration, cell extension
Parent terms: is a plasma membrane bounded cell projection assembly; part of substrate-dependent cell migration
Aspect: biological process
Evidence codes: IGI genetic interaction; IMP mutant phenotype

Genes annotated directly (3):
- mys (myospheroid): involved in, IGI with PDZ-GEF PMID:16818452
- PDZ-GEF (PDZ domain-containing guanine nucleotide exchange factor): involved in, IMP PMID:16818452
- Rap1 (Rap1 GTPase): involved in, IMP PMID:16818452
